# thyroid primordium

Organism: Danio rerio
Source: FishEnrichr library Phenotype GeneRIF Predicted zscore
Set type: genes predicted for the term from their co-expression with genes already linked to it

Genes (106):
fn1a, sp9, greb1, dla, cldn5a, barx1, myf5, dlx5a, gata3, meis1b, fzd7a, olig4, dlx3b, cdkn1ca, tbx2b, sulf1, plk4, ptch2, naca, serpinh1b, ewsr1a, notch3, fgfr2, smo, efnb2b,
arxa, smad1, nr2e1, cyp2aa9, otpb, lfng, atp1a1a.2, zbtb16a, wnt5b, gli2b, ascl1b, grhl1, igf2bp1, nrarpa, isl2a, dbx1b, hoxb1a, cers2b, vclb, zeb1b, rpl22, cxcl12b, rps19, rpl36, pax9,
ackr3b, gli1, fezf2, col4a6, cdh2, pitx3, gli2a, alcamb, foxi3a, foxc1a, her12, nkx2.7, nog1, fgf10a, hmcn2, cyp26c1, net1, prdm12b, sox21a, meis3, frem3, plod1a, unc45b, yap1, jam3b,
hoxd4a, bmp2a, col4a5, cemip2, fgf3, tp63, wls, her8a, dlc, lamb1a, wnt3a, fras1, frem1b, ybx1, col18a1a, neurog1, cdon, nkx6-1, sec31a, lama1, rbm24a, gata2a, rax, dld, epha4a,
gbx2, cdx4, rhbg, fbn3, meox1, boc
